Cell type: Sebaceous ductal cell, Sebaceous gland
Species: Mus musculus
Database: CellMarker 2.0
Papers: Troy/Tnfrsf19 marks epidermal cells that govern interfollicular epidermal renewal and cornification. Stem cell reports 2021 (PMID 34358453)
Tissue: Sebaceous gland
Condition: normal

Marker genes (1):
- Gata6 (GATA binding protein 6): experiment (PMID 34358453)
